Compound: PMID28766366-Compound-Scheme21Right
Species: Homo sapiens
Database: DGIdb

Targets (4):
- DYRK1A (dual specificity tyrosine phosphorylation regulated kinase 1A): TTD
- DYRK1B (dual specificity tyrosine phosphorylation regulated kinase 1B): TTD
- DYRK2 (dual specificity tyrosine phosphorylation regulated kinase 2): TTD
- DYRK3 (dual specificity tyrosine phosphorylation regulated kinase 3): TTD
